Disease: spinocerebellar ataxia 26
Species: Xenopus laevis
Database: Alliance of Genome Resources disease annotations
Description: An autosomal dominant cerebellar ataxia that is characterized by slowly progressive ataxia and oculomotor abnormalities, has material basis in mutation in the EEF2 gene.
Identifier: DOID:0050975
Synonyms: SCA26; spinocerebellar ataxia type 26
Parent terms: is a autosomal dominant cerebellar ataxia
Evidence codes: IEA electronic annotation

Associated genes (3):
- eef2.2.S (eukaryotic translation elongation factor 2, gene 2 S homeolog): implicated via orthology, IEA based on EEF2 (Hsa)
- eef2.L (eukaryotic translation elongation factor 2, gene 1 L homeolog): implicated via orthology, IEA based on EEF2 (Hsa)
- eef2.S (eukaryotic translation elongation factor 2, gene 1 S homeolog): implicated via orthology, IEA based on EEF2 (Hsa)
